Organism: Homo sapiens
Source: ChEA3 tissue library, retina
Content: genes co-expressed with the factor in samples of this tissue

Co-expressed genes (300):
APPL1, MIER1, TMF1, AFF4, ERBIN, ANKIB1, TOPORS, EXOC6B, TASOR, GAPVD1, STXBP3, STAM2, SETX, ZNF148, SEC22C, RELL1, CEP70, TMTC3, MAN1A2, STXBP5, TANK, NBEAL1, DENND4C, DMXL1, ATP11B,
PIKFYVE, FIP1L1, TBCEL, EVI5, PTK2, SMU1, KPNA6, RAB33B, GPBP1L1, PARG, CDC50A, ANKRD13C, BAG4, SHOC2, RP11-244H3.4, TMEM245, HPS5, CCDC186, DNAJB14, BROX, LIN7C, DCUN1D1, BNIP2, GOLGA4, LNPEP,
ARHGAP12, SYNJ2BP, SUCO, DDX6, USP9X, HIVEP2, CDYL, AC026348.1, PHF3, PCGF5, SPTBN1, RO60, STRN3, EPS15, LMBRD2, FAM199X, PALS1, TRPC1, EEA1, ZNF252P, RGPD8, HIPK3, ZCCHC7, EGLN1, NEK1,
DYNC2H1, TBC1D9, GOLGB1, SLAIN2, KRIT1, KPNA4, EXOC8, ZNF800, CDC73, RAB3GAP1, ITSN2, PIK3CA, DPP8, SPOPL, TUT7, KLHL27, SCAF11, BPNT2, LARP4, CDC40, PPIL4, HELQ, TRIP11, SMAD5, KTN1,
DNAJC13, CTD-3138B18.4, PARD3, FBXL3, SENP6, HCFC2, PTPN11, LRRC58, TGS1, AGGF1, PDCL, ATP6V1A, KIF16B, ATR, PTAR1, ATF6, PDHX, GLS, IFT74, GOLIM4, XRN1, MKLN1, PNRC1, UFL1, NEK4,
AC090094.1, RLIM, SBNO1, TRIP12, BMPR1A, KRAS, CTNNB1, STAT3, ARHGEF12, USP32, SCAF8, USP45, R3HCC1L, PRKD3, TRAPPC10, RPS6KC1, VPS13D, FNIP1, RNF19A, ACBD5, BMS1P7, MYO6, PPP3CA, IBTK, ANKRD27,
FAM91A1, KLHL20, THRAP3, CDK13, FYTTD1, SBF2, NLGN1, NDFIP2, CCDC134, AC006195.2, RBM27, DCAF6, MTDH, ZZZ3, AHCYL1, MSH3, PRKAA1, ZNF805, MOB1A, KIF5B, FBXW11, CREBRF, LNPK, PTEN, ESCO1,
PEX3, NCKAP1, ERCC6L2, ACSL3, RP11-458D21.5, CSNK1A1, XIAP, RSRC1, PRKAA2, LMBR1, RNF34, MAP3K2, REST, BIVM-ERCC5, MACF1, PGGT1B, PDK3, FHIP1A, CANX, CEP104, BRAP, BMP2K, HAPSTR1, ACBD3, PPP1CB,
TMPPE, OGFRL1, TSPYL1, DIP2B, PPP4R2, STYX, FAM171B, PPP1R12A, PLEKHF2, HEATR5A, SLMAP, ZNF394, PMS2P3, RP11-206L10.8, ZNF518B, UBE2W, PURA, LRIF1, EMC1, BLZF1, ARHGAP5, COQ10B, ITPR2, KLHL24, VCPIP1,
ZRANB1, FAM3C, CEP44, CLIP1, ZBTB44, FBXO34, RBSN, ICE1, C2orf69, TBCCD1, ZNF644, NAPEPLD, FSBP, RB1CC1, RP11-378J18.10, SGTB, MAPK1, CSNK1G3, ENTPD4, BLTP3B, AL356053.1, THAP5, SEC62, PPIG, CDC14B,
FBXL17, RFK, JAK1, SWT1, ALDH3A2, SLC35D1, USP1, ARMC2, ZNF484, CEP350, ARID4B, NR3C1, RABGAP1, DNAJB4, TSLIG2, RP11-315D13.1, RP11-231C18.3, ZDBF2, ZNF654, CRK, FAM185BP, SOWAHC, RP11-674I16.2, TNKS2, WASL,
TM9SF3, TBK1, OTUD1, HECTD1, RNF169, AMFR, PKN2, CCSER2, TBL1XR1, PCMTD1, UPF2, IPMK, PCNX1, TTC33, PIK3R4, PHACTR2, RMC1, SDE2, VEZT, ACAP2, NPHP3-ACAD11, RIMS1, RAD54B, ZBED6, PPP3R1

Transcription factor: BBX (BBX high mobility group box domain containing)
